positive regulation of fructose 1,6-bisphosphate metabolic process
Mus musculus, Gene Ontology annotations

Any process that increases the rate, frequency or extent of fructose 1,6-bisphosphate metabolism. Fructose 1,6-bisphosphate metabolism is the chemical reactions and pathways involving fructose 1,6-bisphosphate, also known as FBP. The D enantiomer is a metabolic intermediate in glycolysis and gluconeogenesis.

Identifier: GO:0060552
Parent terms: is a positive regulation of phosphorus metabolic process
Regulates: positively regulates fructose 1,6-bisphosphate metabolic process
Aspect: biological process
Evidence codes: ISO sequence orthology

Genes annotated directly (1):
- Ifng (interferon gamma): involved in, ISO
